# negative regulation of cell differentiation involved in embryonic placenta development

Organism: Rattus norvegicus
Source: Gene Ontology annotations
Aspect: biological process
Evidence codes: ISO sequence orthology

Any process that decreases the rate, frequency or extent of cell differentiation that contributes to the progression of the placenta over time, from its initial condition to its mature state.

Genes annotated directly (1):
- Snai1 (snail family transcriptional repressor 1): acts upstream of or within, ISO

Identifier: GO:0060806
Parent terms: is a negative regulation of cell differentiation; is a regulation of cell differentiation involved in embryonic placenta development; is a negative regulation of reproductive process
Regulates: negatively regulates cell differentiation involved in embryonic placenta development
